# KP-4

Organism: Homo sapiens
Source: Harmonizome dataset Sanger Dependency Map Cancer Cell Line Proteomics
Set type: cell line
Association: gene-cell line associations by differential expression of genes across cell lines
Measurement: protein expression by mass spectrometry

cell line derived from Pancreatic Carcinoma Metastasis (Cell Model Passports, SIDM00301)

Higher abundance (98):
ISYNA1, MPHOSPH10, SNW1, WDR74, KPNA7, NOL7, PWP1, WDR36, BAZ1B, TIMCC, SON, UTP14A, MAN2C1, HMGA1, SNRNP40, BNIP1, MKLN1, MRPL32, NIP7, BAG3, NIFK, PCBP3, HCCS, KTN1, NUP43,
RBM17, CTNNBL1, EXOSC5, FABP5P11, GNL3L, PDCL3, RBM28, KIF3B, UTP18, CDC5L, PHIP, RPS19BP1, RIF1, IK, DDX56, ZNF384, NUP93, NUDCD1, THOC5, UPP1, NOM1, TCOF1, AAGAB, CELF1, RRP1B,
PNN, LOC646626, DDX5, UAP1, PPIG, WBP11, UTP3, MRPL1, RBM25, SLC4A7, TSEN15, NOP2, RBMX2, COA4, BUD31, MRPL33, NDUFS4, LRWD1, C12orf57, PLAG1, TATDN1, DDX47, KRR1, CLPX, PPAN,
EBAG9, MLF2, KHDRBS1, YARS2, UTP20, TRBV7-6, RBM8A, MMP27, TRIP12, EXOSC7, PHF5A, DDX50, LETM1, THOC3, WDR18, ZC3H14, EPN3, PNISR, ERH, GEMIN5, TFPI, NUP35, LOC101929355

Lower abundance (99):
ABCB6 ABLIM1 ACADS ACTL8 ADGRE5 ALG1 AMPH APOBR ARL6IP1 ARL6IP5 BAG4 BCAT2 BLOC1S4 BNIP3L CALCOCO1 CAMKK2 CBX4 CEL CHD5 CHTF18 CKS2 CLCN3 COLGALT2 CTSZ CYBA
DEPDC1B F3 FAM120C FARP1 FRA1D GGA2 GNB1L GNG4 GULP1 HLA-B HMGN5 HPF1 IGF1R IL13RA1 ITGB4 ITM2B KIAA1671 LCLAT1 LGALS3BP LZTFL1 MAGT1 MAPKAPK2 MSRA MT-ATP6 MTF2
MUL1 MXRA7 MYO15A MYO5C MYO6 NADSYN1 NAV1 NBAS NNT PGM5 PHKA2 PLAUR POLB PPP1R11 RBBP6 RBM4B RICTOR RNF103 RPL36AL RREB1 RUNX1 SCD SCEL SEC24B SERPINB2
SETX SH3BP4 SLC1A4 SLC25A11 SLC29A2 SNX8 SPTLC2 SRSF2 STK10 STXBP2 SYNGR2 TAS2R13 TFDP1 TGFBR2 TM9SF1 TMA7 TMED3 TMEM192 TMEM70 TRMT61B TSPAN3 USP24 WDR13 ZNF644

Link: https://cellmodelpassports.sanger.ac.uk/passports/SIDM00301
